# PKN2 (protein kinase N2)

Organism: Homo sapiens
Source: PTMsigDB
Category: kinase substrate sites from in vitro kinase-to-phosphosite screens

Substrates and sites (10):
- CHERP (calcium homeostasis endoplasmic reticulum protein): S904
- EIF4B (eukaryotic translation initiation factor 4B): S406
- GAB1 (GRB2 associated binding protein 1): S547
- LATS1 (large tumor suppressor kinase 1): S464
- MACF1 (microtubule actin crosslinking factor 1): S2364
- PKN2 (protein kinase N2): S487; S542; S360; S302; S306; S110; S310; S583; S555; S567; T910; T121; T124; T580
- SERBP1 (SERPINE1 mRNA binding protein 1): S243
- SSH3 (slingshot protein phosphatase 3): S37
- USP8 (ubiquitin specific peptidase 8): T723
- YBX3 (Y-box binding protein 3): T286
